Organism: Homo sapiens
Source: Harmonizome dataset Pathway Commons Protein-Protein Interactions
Set type: interacting protein
Association: protein-protein associations from low-throughput or high-throughput protein-protein interaction data
Measurement: association by data aggregation

Genes (118):
PROS1, TRIM33, EIF6, VTN, MIPEP, APOC1, APOA1, C1R, ERBIN, SPEG, ALB, LBP, RAB11FIP5, C3, RCOR3, XDH, SDK1, AMBP, IL4R, SHBG, PABIR2, UBC, TTN, TP53, COL6A6,
ITIH2, LMNA, SERPINA1, MFGE8, SEC31B, FGA, MYC, AMOTL2, IQCE, KIF25, CD5L, ITIH1, AHSG, CUL3, C4BPB, APOM, A2M, C4A, KNDC1, LMO7, CP, A1BG, KIAA0753, EPYC, APOC2,
FN1, CDK4, TUT4, SUMO2, KNG1, NLRX1, C9, LRPPRC, TUBA4A, IKZF2, PDZD2, UBE3A, KIRREL1, CFH, LIG4, NRXN3, C4BPA, CNMD, MLH3, TTR, UBA52, XYLT1, DOCK7, IK, FGG,
RIN3, CEP170, CAVIN1, HSPA8, CAVIN3, SPATA31E1, PON1, ARSB, LUM, FGB, TP73, NAV2, PTPN14, SERPIND1, F2, SAA2, CFB, C6, OPTN, APOC3, ROBO2, CLU, GC, MICALL2, HRG,
SAA4, GPRASP2, RIMS2, PLK1, IGHG2, APOA2, APOE, PLG, SPTLC2, SMYD2, ITIH4, APOA4, ATAD3B, MAX, TP63, SCO2, C1S, CSPP1

Set: ASPM
asp (abnormal spindle) homolog, microcephaly associated (Drosophila). This gene is the human ortholog of the Drosophila melanogaster 'abnormal spindle' gene (asp), which is essential for normal mitotic spindle function in embryonic neuroblasts. Studies in mouse also suggest a role of this gene in mitotic spindle regulation, with a preferential role in regulating neurogenesis. Mutations in this gene are associated with microcephaly primary type 5. Multiple transcript variants encoding different isoforms have been found for this gene.[provided by RefSeq, May 2011] (NCBI Entrez Gene Database, 259266)
Link: http://www.ncbi.nlm.nih.gov/gene/259266
